# potassium ion leak channel activity

Organism: Homo sapiens
Source: Harmonizome dataset GO Molecular Function Annotations 2015
Set type: molecular function

Catalysis of the transport of a potassium ion across a membrane via a narrow pore channel that is open even in an unstimulated or 'resting' state. (Gene Ontology, GO_0022841)

Genes (15):
KCNK16 KCNK6 KCNK2 KCNK5 KCNK18 KCNK10 KCNK15 KCNK3 KCNK1 KCNK9 KCNK17 KCNK7 KCNK13 KCNK12 KCNK4

Link: http://amigo.geneontology.org/amigo/term/GO:0022841
